# GTPBP4

Organism: Homo sapiens
Source: Harmonizome dataset Pathway Commons Protein-Protein Interactions
Set type: interacting protein
Association: protein-protein associations from low-throughput or high-throughput protein-protein interaction data
Measurement: association by data aggregation

GTP binding protein 4. GTP-binding proteins are GTPases and function as molecular switches that can flip between two states: active, when GTP is bound, and inactive, when GDP is bound. 'Active' in this context usually means that the molecule acts as a signal to trigger other events in the cell. When an extracellular ligand binds to a G-protein-linked receptor, the receptor changes its conformation and switches on the trimeric G proteins that associate with it by causing them to eject their GDP and replace it with GTP. The switch is turned off when the G protein hydrolyzes its own bound GTP, converting it back to GDP. But before that occurs, the active protein has an opportunity to diffuse away from the receptor and deliver its message for a prolonged period to its downstream target. [provided by RefSeq, Jul 2008] (NCBI Entrez Gene Database, 23560)

Genes (1499):
RFC1, KATNAL2, SRPK2, TRIM45, ACLY, TALDO1, CAD, PRDX6, FLG2, FERMT1, NIPSNAP2, RO60, CKB, MIF, OAS3, GPC6, RAP2B, PLOD3, RBM10, SMAP2, MRPS27, RYBP, HNRNPC, AFDN, TUBB,
TFAM, EIF6, RPL37A, QARS, RPS3A, PRPF8, RPLP0, MVP, GATAD2A, IK, RMDN3, NSUN5, PSMD3, NPM1, CDK3, ERH, RANBP2, DLST, ACTR1A, DAP3, WDR18, NFIC, CTNNA1, KRT35, EXOSC3,
OLA1, CPSF4, EIF3D, ENO2, H1-10, DKC1, VPS28, ATR, PAK1, RAD21, GATAD2B, RPL23A, BYSL, CCDC106, PHB1, MRPL43, SEC61B, BUD23, BZW2, DUT, RNF111, TAF12, STXBP3, NR2F6, SEC23A,
SRP68, MPO, FANCI, PIP4K2C, MCCC2, PCNA, UBC, TMC1, ARID1A, GSN, KRT6C, CDKN2AIP, AAMP, ZFP91, DDX19A, CLCF1, GLYR1, PSMC1, AKR1C1, MKI67, EFCAB14, YWHAH, SSR4, RBM45, ALDH3A2,
PTPN11, PCGF3, RANGAP1, PRDX1, COPA, NARS1, HNRNPK, ARHGEF2, TARS1, UBE2N, HLF, EPRS1, EP300, FYTTD1, MATR3, HEATR4, UNC45A, NUDC, TCP1, MRPS2, ETF1, RPL32, EIF2S3, CLIC5, NF2,
PURA, MORF4L2, NAPG, CSNK1A1L, EMG1, UTP3, AP2A1, SLC7A6, CCT8, EIF3A, ARFGEF2, KIF21A, ARPC4, THOC6, SRSF2, SETD2, PSMC2, SFN, COPS6, PDCD11, AIMP2, HSPA4, FLOT2, RUVBL1, RPS4Y1,
RPS26, MRPS23, RAP1B, UCHL5, EFTUD2, DNAJC13, ACTR3, MARS1, RPL6, PTGES3, KIF2C, PRMT5, DPF2, PSMA5, PSPC1, NSUN2, GNB4, DYNC1LI2, ZNF346, NECAP2, CHD8, SEC31B, APBB1IP, MAPRE1, PARVB,
G3BP2, EIF3G, DIMT1, PSMA6, TRMT6, RING1, MCM4, KPNA2, CSNK1A1, PEBP1, ESYT1, UBD, EEFSEC, PRPF38B, SIRT7, HSP90AA2P, MDH2, SLC2A1, ALB, ILF3, IQGAP1, RPS6KA4, CSTA, ACACA, SNRPD2,
CDSN, MYO3B, CTSA, PSMC3, UBA5, DICER1, PRPS2, TIA1, FBRS, HADHA, LAD1, SNRPD3, HNRNPCL1, TXN, RNMT, EED, SCRIB, YY1, AP3B1, API5, SND1, SHROOM3, RAB11B, NRIP1, RPTN,
NUP188, AHNAK, DYNC1H1, RPS6, CNBP, MLH1, SNU13, INTS1, KRT85, HADHB, MYH10, GNA14, CDK11B, CIRBP, ATM, EIF2S2, ATP6V1B2, CHM, VSIG8, RPS24, TFRC, HSPA4L, PA2G4, SUPV3L1, CACYBP,
PDIA3, RBM34, RPL18, DHX36, RPL3, DNAJA1, CCDC124, PFN1, SART1, GLRX3, CUL3, SNW1, RBBP5, ASCC3, PHGDH, HNF4A, PPP2R1A, CCNL2, RPL18A, DDX47, ALDOA, EPPK1, HAGHL, RACGAP1, EPB41,
ARHGEF1, EXOC3, NIBAN2, MYLK2, SUB1, USP48, ARF1, RPS10, NBR1, RPS4X, DDX41, LCP1, NCBP1, FERMT3, SFPQ, RPLP2, SUMO1, SCN1A, AKAP8, RCOR1, EIF4B, COPS5, CPNE3, HNRNPH1, AAK1,
SCYL2, RDX, CHERP, CCAR1, HNRNPA1L2, PAFAH1B2, GSDME, SNUPN, SAR1A, SNRPA1, WIZ, HSPA12A, PSMG1, CSNK2A1, PAICS, COMT, SUMO2, CELF2, SLIRP, SMC1A, NUP210, BCL7C, WDR77, PSMB6, POLR2A,
RUVBL2, KIDINS220, RIOK1, MED12, SSBP1, ZW10, PSMD2, PABPN1, STOM, TOP2A, BMP2K, EXOC5, SSB, NCOA3, GTF3C4, LGALS7B, BCLAF1, KRI1, MRPL44, PHB2, AGO2, RBM12, TIAL1, ACAT1, DMAP1,
EIF3L, PTCD3, TPM3, PDCD6IP, CAPZA1, ACAD11, NCOR1, TRMT2A, HSPA8, DSG1, H2BC11, CPSF3, COPB2, ADNP, MLKL, SRSF7, GTF2I, RPS3, PSMD12, EIF4H, TMEM160, TARBP2, INTS13, ANKFY1, PPIH,
AQR, EXOC4, RAE1, MCM3, IDI1, ACTL6A, GAPDH, PSMB1, GM2A, PABPC3, MCM6, SPAG9, EIF3H, MYH14, RAC1, TAF15, COPS3, STRBP, RPS11, DDX24, YTHDC2, NOP53, CSNK2A2, NELFCD, SNAP29,
KTI12, XPO6, BUB3, RPL26, RPL22, RPA2, S100A7, IPO9, EXOC1, EXOSC6, MTPN, HIRA, SYMPK, TUBB6, FASN, FXR1, HNRNPD, POLR2E, EXOC7, TRAP1, LRRC15, HLTF, POLD1, HSPA5, LGALS1,
IFRD2, NDUFS1, RBM4, PWP1, RPL26L1, EIF3F, FIP1L1, TOP2B, AFG2A, DHX16, MRPS31, LDHA, VASP, BRD2, ENAH, PCBP1, SERPINH1, RPL24, LARS1, FLG, SRSF5, JUP, DNAH2, BRD8, MCM2,
STRAP, SRSF6, NACC1, GULP1, WDR33, ORC2, RFC4, CDC27, CDC73, PFKL, RPS14, HCFC1, BUB1B, PSMA3, SNRPF, RRBP1, PRPF19, ABCF3, KRT77, FARSA, EIF3J, EEF1A1, SNRNP70, RCN2, GNL2,
CSE1L, RPL28, AP2S1, MED16, MSI2, IGF2BP3, VRK1, CORO1B, DNAJB11, THOC1, HNRNPM, SRSF9, DLD, LASP1, MAD1L1, PI4KA, CDK11A, TFG, EBNA1BP2, DGKZ, MYL12B, GABARAP, PIP4K2A, PGAM5, PDCD5,
ACTN4, KPNA1, CHTOP, CCT5, ZNF638, TRIM24, CWC27, CARM1, LONP1, TTLL12, PRKDC, DOCK2, RPL29, CPNE1, RPS13, CNN2, USP15, PFN2, VPS13D, DUS3L, RPS15A, NOP16, HMGA1, RBM39, EPS8L2,
ARAP1, TTBK2, PSMC4, NFIL3, MORF4L1, CCT3, SIPA1, TK1, CAPG, MRPS5, PDIA6, GNB3, RPF2, MOGS, SMARCA5, RBMXL2, PIK3R4, ZC3H15, SNRPE, ATP9A, RBMX, HSP90AA1, GSTO1, PLOD1, RPN2,
RAD18, GEMIN5, RIF1, RRP1B, DOK1, NELFB, CALR, KEAP1, COPE, DNTTIP1, NIPSNAP1, H2BC12L, KCTD2, EIF5B, HSPD1, ZNF687, TKT, GDI2, ATG2A, RAB7A, NRP1, KRT18, GSPT1, H2BC1, HNRNPH3,
NAA38, DSG4, RBM17, KIF4A, PFKP, SF3B4, HTATSF1, MAP2K2, ARF6, SRRM1, CDK9, HSP90B1, RPL4, CORO1C, RPL23, ACTC1, PDLIM5, DHX9, NCOR2, WDR6, RPS18, SRPK1, EPN1, MED13, KIF27,
SSR1, ACTA2, SNAP23, SLC25A5, ASB2, DIAPH3, DBR1, SMARCB1, ZRANB2, KRT24, KRT9, MSH6, PCGF6, HIP1R, TPR, UPF2, PPP3CB, POP1, H2AC4, ANK2, COPG2, RPL34, LRBA, AGO1, LYAR,
RPL10, HMGN5, CSDE1, PRPF4, NR2C2, ARL2, GEMIN4, BAG6, EEF1B2, DDX42, PNN, RANBP6, NEK9, ANAPC5, WDR36, LUC7L3, RPL17, AUTS2, ITGA5, STAT5B, PHC2, ZNF622, RCC1, FBL, CDC5L,
SRP72, SRSF4, CBX8, RBM4B, NAPA, CDC23, LRWD1, PDAP1, STAU1, TBL1XR1, YAF2, CLTC, CDK1, NEDD4, KRT76, LARP4, SEPTIN7, LRPPRC, MYH9, CPSF6, CCT2, RPS17, GTF3C5, RPL36A, HSPA1L,
AARS1, DLGAP4, GPC4, PARP4, TUBB3, PFKM, SRM, PSMB2, YBX3, KARS1, DEK, EIF3I, HNRNPA2B1, LRRC59, RBM15, HSPA7, GPI, FSCN1, GTF3C3, PAIP2, EIF3E, GNL3, RCC2, DNM1L, FAM120A,
HDAC1, RBM25, CFL1, GFAP, S100A8, ETV6, HBS1L, RPL21, ANLN, EIF4G2, HNRNPU, CHD3, CLTCL1, RPL30, DDX39A, PCMT1, YTHDF2, RPL8, SYNGAP1, UBAP2L, EIF4G1, WAPL, EDC4, CUL1, MED17,
ATG4B, H1-5, MIDEAS, CHD7, YBX1, CNOT1, EP400, MRPS22, MPP1, GNB2, HSPE1, PRDX2, AHSA1, SERPINB3, TRMT112, RPSA, LANCL1, RPS16, TRIM21, PNO1, MBD3, DDX3Y, DIAPH1, NDC80, THOC2,
FTO, SRP19, MRE11, P4HB, CHAMP1, UBE2L3, YES1, SAP30BP, TUBB1, FDFT1, PUS1, KRT16, RPL5, GIGYF1, HSPB1, SMARCAD1, TYMS, CSNK2B, PRPH, PKM, GOLGA2, ACTBL2, POLE, SMARCC1, NHP2,
MRPS28, SNRPB, SQSTM1, NUF2, PROSER2, ORC3, PINX1, PARP1, CHD1L, NUP155, KRT6A, ATG3, CCNL1, ACTN1, TSG101, PUM2, SEC24C, PAFAH1B3, GOLGA4, MRTO4, RPL7A, HSD17B10, SETX, TGM2, SEPTIN2,
IGF2R, ATP6V1G2, LUC7L2, IPO4, TRIP13, AP1B1, RPS23, HNRNPF, RBM3, EIF4A1, PCGF1, KDM1A, NAT10, RRP12, TUBGCP2, BABAM1, RBM47, SUPT16H, EMD, CSK, FLOT1, CTTN, GNAI3, ARCN1, ESYT2,
MSN, CPT1A, MAP4, PAK4, IPO5, EIF3B, EEF1A2, NONO, PAXIP1, DSP, CSTF3, PIP4K2B, CTPS1, RBBP7, PRPF31, TOLLIP, WDR5, CCT6A, HELLS, ATG16L1, U2AF2, TLN1, ACOT13, CCT7, RFC2,
ATG7, ACTN3, DHX15, RPL37, SIN3A, BTAF1, CLNS1A, NEDD8, ANXA7, PYCR2, ILK, DDX50, RPL31, CKAP4, HMGB2, ZNF717, ZCCHC3, GMPS, HSPA9, FN1, SUPT5H, UPF1, CCNT1, SDC2, ATP5F1A,
CCDC59, ZYX, EIF5, FUBP1, NUDT1, SNRNP200, CWF19L1, VAPA, KRT82, KHDRBS1, RPL36, CLIC2, SLC3A2, H2AX, MRPS34, PYGL, CPSF1, NACA, KIFBP, STIP1, EWSR1, BAZ1A, PCBP2, ARRB1, PRMT1,
EIF4A3, ANXA2, YWHAE, XPO1, NUP153, NCCRP1, YAE1, THRAP3, SMARCA2, DCAF7, NAA15, MAP1B, NIPBL, PRPF6, BOLA2, TNRC6B, UNC80, IMPDH2, ATP5PO, DAB2, PUF60, DAZAP1, FLNA, RPS27, RPS12,
PPM1G, TUBGCP3, G6PD, RPL13, PES1, ALYREF, KRT1, ZC3H4, CBX3, ATP5F1B, SNRNP27, DBN1, ARPC2, PDLIM7, RBM14, PSMA2, SDAD1, RPL19, SPRR1B, AURKA, CAPZB, AP2M1, RPS9, QKI, MAPKAPK2,
AP2A2, PRPF40A, PABPC5, ZC3H18, EPS15, HSPG2, CHEK1, RPL12, SPTAN1, STX4, TWF1, DHX8, TOGARAM1, STAG1, DCTN2, TECR, TBC1D2B, SUGT1, SNRPB2, KIF2A, PLRG1, MED23, PKP1, H2BC21, HNRNPDL,
SERPINB4, RPLP1, PREPL, RBBP4, STBD1, PNMA2, OGA, LDHB, PRKCI, LMNA, ZFR, KRT33B, CAP1, XRCC6, TAF9, ACO2, MED4, IFRD1, TF, H2BC3, PKP3, RNF2, SMCHD1, SEC23B, NOP9,
BROX, TSR1, MED27, LARP1B, KRT71, RPS7, HMGB1, MYO1B, PPIA, GSTP1, EEF1G, GTF3C2, TP53, ACTB, VIM, ANAPC1, UBR1, KYAT3, KANK2, ROCK2, STAU2, FHOD1, SIPA1L2, KRR1, RPL27,
PSMC6, POF1B, EHD4, NUDT21, TUBA4A, RASAL3, MYBBP1A, PPP2CA, TSLIG3A, TRAPPC3, HCFC2, RPL3L, MAGED2, H2AC1, EIF2AK2, IRGQ, LDLRAP1, HNRNPUL1, DDX3X, ACIN1, GTF3C1, MYO15B, ATP5F1C, CDK12, SNRNP40,
RBM28, UBE2Q1, PSMD13, ESR2, VPS26A, MRPL13, METTL13, HIRIP3, LTV1, DDX17, CPSF7, SF1, COPG1, PPP2R1B, GSTK1, ALKBH7, BAG2, NUP88, DDX39B, ZNF512B, ALDH1B1, COPB1, CKAP5, YWHAG, PTBP3,
VPS33B, KRT2, ELAVL1, TTK, RPL13AP3, RPL15, DDX6, PSMG2, RAB10, U2AF1, DOCK1, SRP9, LRRC47, KPNB1, DDX27, RNH1, GUCY2F, DEPDC7, EHD1, HNRNPH2, RBM27, RAB35, SRRM2, ANXA1, LSM12,
GART, H1-2, KRT3, XRCC5, POGZ, MAP2K7, DDX18, CGN, KRT78, NFKB1, ASCC2, ESR1, BRIX1, SMARCD1, PSMB3, OXSR1, SEH1L, MSH2, POLR2C, AGL, LGALS3BP, NUP205, SMARCA4, KRT14, NR2F2,
APOBEC3C, DDX23, ARK2N, PBRM1, TARDBP, DECR1, HNRNPA3, ATRX, TOX4, HYOU1, HNRNPA1, SF3B3, RTRAF, SUZ12, TOE1, PICALM, DDX55, STON2, AFG2B, LYPLA2, PSMD1, RPN1, LUZP2, DNM2, RPS29,
PPID, PCGF5, NDUFS3, PDCD6, SHOC2, NAP1L4, LSM14A, RPA1, GARS1, KMT2A, DDX54, RSL1D1, DDX1, HNRNPA0, RPS5, PCGF2, SEC31A, MYL6B, GCN1, TSR2, SPTBN1, SF3B1, EIF3K, DIDO1, U2SURP,
SNRPA, XRN2, CLP1, MRPL45, PRDX3, FTSJ3, TSLIG3B, NKAPD1, CAPRIN1, ZNF326, RPL13A, TUBA1C, TRUB1, RFC5, ECPAS, SEPTIN11, NDUFA9, TUBB4B, PSMD11, TEX10, PTBP1, MYO1C, HBG1, ACTR2, FBRSL1,
RTCA, NCAPD2, EPB41L5, PDCD10, HDLBP, PABPC1L, GRWD1, NCAPG, TMPO, ASF1B, SRSF3, TUT4, CPSF2, G3BP1, SLC25A1, RPS25, GABARAPL2, PARVA, PDHB, CNN1, ENO1, NAP1L1, CCNB1, KHSRP, ILF2,
TRA2A, INTS3, RPL10L, RALY, HSPH1, RPL11, EXOC2, NDUFV2, UBL4A, POLRMT, THEM6, CAND1, PRDX4, RAD50, ATAD3A, SDHA, MDN1, RCBTB1, SERBP1, BMI1, RBM42, WBP2, NUCLEOLIN, TRMT61A, PDXK,
NBPF8, ARSB, RRP1, RPS20, KRT13, SMC3, HSPA6, SRSF1, NOM1, POLR1C, CDC16, KMT2D, UBE2M, MTA2, H2BC13, EXOSC10, CTNNB1, TBL2, CCT4, LARP1, YWHAZ, SF3A1, DNAJC9, GALE, PPP1CA,
SRSF11, LSM6, KRT5, DRG1, PRKCB, PRKAG1, SMC2, RPS2, RPS8, NOC3L, KRT10, MYL6, H2AZ2, SMARCC2, VDAC1, DCTN1, EIF2S1, RPL38, PELP1, EIF3C, RBM43, KRT6B, FARSB, DDX21, SMC4,
UBTF, NDUFA2, AKAP9, BCR, RPS27L, CLTB, DNAJC10, DNAJB1, SREK1, PABPC1, TRIM28, BCAS2, PSIP1, ANP32B, SRP14, PKN2, EEF2, MRPS15, SEC22B, USP39, MRPS9, SNRPG, HP1BP3, AP2B1, RPL7,
ERLIN2, SUMO3, BUB1, CANX, RPS15, SMTN, HNRNPL, KIF20B, KRT80, SSRP1, LIG3, BICD1, ARF5, RPS28, TUBG1, NDUFA5, IMMT, MACF1, MED14, FEN1, NOB1, PSMB5, TGM1, SET, PGK1,
RAB5C, SMN2, ABCF1, H4C6, ESCO2, IGF2BP1, BRI3BP, RACK1, MYO6, ITGA4, ITGAV, NUMA1, PABPC4, TTC9C, FLNC, FMR1, SMARCE1, NOLC1, RPL35, TAOK1, MYL4, EIF3M, NBN, ARF4, SEPTIN9,
GNB1, PRKRA, SF3B2, VCAM1, NCAPH, PPAN, RPS6KB2, MRPS6, AGFG1, NSF, NUP37, FLNB, C18orf32, SNRPC, GPATCH2, SRP54, LIMS1, KRT31, IGF2BP2, HR, ASF1A, UBB, MED24, UBR4, PSME3,
NOP56, ARPC3, HNRNPR, RFC3, TRIP12, AZGP1, NXF1, MRPS21, UBA52, GLUD1, SRI, ITGB1, CWC15, MTDH, RPS21, FAU, RPL27A, SAP18, YWHAQ, WDR62, NOP2, SYNCRIP, LARP4B, RTCB, RPS19,
HNRNPUL2, GAR1, NOP58, LRRC1, EIF4G3, PRP4K, MPP2, AIFM1, BCL2L2-PABPN1, DOK7, COIL, LAS1L, TUFM, PUM3, GOLGA3, TGM3, RSU1, DARS1, FUS, CCNA2, CLASP2, RPL14, RPL35A, AURKB, HSP90AB1,
RPL10A, C1QBP, PPP1CC, PSMC5, LIN7A, S100A9, DYNC1LI1, ST13, USP10, PCF11, KIF11, MAP2K3, VPS35, DGAT2L7P, MOV10, HNRNPAB, CHD4, SLC25A3, MED1, TUBA3E, RPL36AL, VCL, ARG1, RAB11FIP5, BLM,
YWHAB, KRT75, HACD3, PLK1, TCOF1, LACTB, DDX5, SRSF10, NKAP, HSPA1B, LRRC40, PLEC, SNRPD1, PACS1, TOP1, PRRC2C, HDAC2, KCTD17, DHX30, BZW1, DDX46, SF3A3, DDX19B, INTS12

Link: http://www.ncbi.nlm.nih.gov/gene/23560
